Organism: Rattus norvegicus
Source: miEAA, miRWalk Pathways mature

microRNAs (12):
- rno-miR-134-5p
- rno-miR-338-3p
- rno-miR-30e-5p
- rno-miR-30a-5p
- rno-miR-124-3p
- rno-miR-30b-5p
- rno-miR-30d-5p
- rno-miR-30c-5p
- rno-miR-145-5p
- rno-miR-133a-3p
- rno-miR-376b-5p
- rno-let-7d-5p

microRNA set: rno05016 Huntingtons disease
